GO term: arginine-tRNA ligase activity
Species: Danio rerio
Database: Gene Ontology annotations
Description: Catalysis of the reaction: ATP + L-arginine + tRNA(Arg) = AMP + diphosphate + L-arginyl-tRNA(Arg).
Identifier: GO:0004814
Synonyms: arginyl-tRNA synthetase activity
Parent terms: is a aminoacyl-tRNA ligase activity
Aspect: molecular function
Evidence codes: IEA electronic annotation

Genes annotated directly (1):
- dalrd3 (DALR anticodon binding domain containing 3): enables, IEA
